microRNA set: tRNA (cytosine-3-)-methyltransferase activity (GO:0052735)
Species: Homo sapiens
Database: miEAA, GO Annotations indirect mature

microRNAs (196):
hsa-miR-3145-5p, hsa-miR-5589-5p, hsa-miR-6791-3p, hsa-miR-1299, hsa-miR-302a-3p, hsa-miR-548y, hsa-miR-660-3p, hsa-miR-5706, hsa-miR-6879-3p, hsa-miR-5197-5p, hsa-miR-548o-5p, hsa-miR-6832-5p, hsa-miR-498-5p, hsa-miR-6128, hsa-miR-6741-3p, hsa-miR-1297, hsa-miR-5186, hsa-miR-6849-3p, hsa-miR-1234-3p, hsa-miR-766-3p, hsa-miR-4524a-3p, hsa-miR-3170, hsa-miR-6742-3p, hsa-miR-637, hsa-miR-3135b,
hsa-miR-4525, hsa-miR-20b-5p, hsa-miR-8062, hsa-miR-5701, hsa-miR-548w, hsa-miR-372-3p, hsa-miR-4795-3p, hsa-miR-302c-3p, hsa-miR-302e, hsa-miR-4775, hsa-miR-6727-3p, hsa-miR-520e-3p, hsa-miR-6513-3p, hsa-miR-4803, hsa-miR-548am-5p, hsa-miR-150-5p, hsa-miR-520a-3p, hsa-miR-661, hsa-miR-6512-3p, hsa-miR-93-5p, hsa-miR-5089-5p, hsa-miR-193b-5p, hsa-miR-6720-5p, hsa-miR-183-5p, hsa-miR-513a-5p,
hsa-miR-126-5p, hsa-miR-548as-5p, hsa-miR-1206, hsa-miR-744-3p, hsa-miR-3150b-3p, hsa-miR-4485-5p, hsa-miR-548j-5p, hsa-miR-4252, hsa-miR-767-5p, hsa-miR-5571-5p, hsa-miR-625-5p, hsa-miR-5193, hsa-miR-129-5p, hsa-miR-548ay-5p, hsa-miR-7107-5p, hsa-miR-6776-5p, hsa-miR-548ab, hsa-miR-7111-5p, hsa-miR-4782-5p, hsa-miR-520g-3p, hsa-miR-4423-5p, hsa-miR-4524b-3p, hsa-miR-6870-5p, hsa-miR-548aq-5p, hsa-miR-3655,
hsa-miR-186-3p, hsa-miR-7151-3p, hsa-miR-548a-5p, hsa-miR-3691-3p, hsa-miR-106b-5p, hsa-miR-500b-3p, hsa-miR-526b-3p, hsa-miR-548b-5p, hsa-miR-4297, hsa-miR-454-3p, hsa-miR-520h, hsa-miR-375-3p, hsa-miR-6504-3p, hsa-miR-27a-3p, hsa-miR-6890-5p, hsa-miR-484, hsa-let-7a-5p, hsa-miR-765, hsa-miR-455-3p, hsa-miR-590-3p, hsa-miR-664a-5p, hsa-miR-548au-5p, hsa-miR-5010-5p, hsa-miR-6872-3p, hsa-miR-6741-5p,
hsa-miR-6794-3p, hsa-miR-548ae-5p, hsa-miR-122-5p, hsa-miR-20a-5p, hsa-miR-5698, hsa-miR-3614-3p, hsa-miR-17-5p, hsa-miR-4465, hsa-miR-1200, hsa-miR-1915-3p, hsa-miR-26a-5p, hsa-miR-6824-5p, hsa-miR-4665-5p, hsa-miR-106a-5p, hsa-miR-6501-5p, hsa-miR-520c-3p, hsa-miR-4430, hsa-miR-548ak, hsa-miR-4438, hsa-miR-26b-5p, hsa-miR-4722-3p, hsa-miR-5581-5p, hsa-miR-3681-3p, hsa-miR-559, hsa-miR-4731-5p,
hsa-miR-548ar-5p, hsa-miR-5007-3p, hsa-miR-6825-5p, hsa-miR-193a-5p, hsa-miR-4793-3p, hsa-miR-4324, hsa-miR-342-3p, hsa-miR-548d-5p, hsa-miR-504-3p, hsa-miR-4735-5p, hsa-miR-218-5p, hsa-miR-548ap-5p, hsa-miR-6499-3p, hsa-miR-4726-3p, hsa-miR-6869-5p, hsa-miR-548bb-5p, hsa-miR-6764-5p, hsa-miR-520b-3p, hsa-miR-4537, hsa-miR-6829-3p, hsa-miR-520d-3p, hsa-miR-548i, hsa-miR-3175, hsa-miR-7106-5p, hsa-miR-7109-5p,
hsa-miR-3149, hsa-miR-1275, hsa-miR-29b-2-5p, hsa-miR-548n, hsa-miR-4505, hsa-miR-6823-5p, hsa-miR-373-3p, hsa-miR-512-3p, hsa-miR-216a-3p, hsa-miR-4723-5p, hsa-miR-6506-5p, hsa-miR-6783-5p, hsa-miR-302b-3p, hsa-miR-4639-3p, hsa-miR-302d-3p, hsa-miR-619-5p, hsa-miR-1976, hsa-miR-656-3p, hsa-miR-4794, hsa-miR-92a-3p, hsa-miR-3652, hsa-miR-6840-3p, hsa-miR-519d-3p, hsa-miR-27b-3p, hsa-miR-6855-5p,
hsa-miR-6085, hsa-miR-7703, hsa-miR-548ad-5p, hsa-miR-5787, hsa-miR-6516-5p, hsa-miR-508-5p, hsa-miR-6853-3p, hsa-miR-411-5p, hsa-miR-5697, hsa-miR-128-3p, hsa-miR-548h-5p, hsa-miR-4777-3p, hsa-miR-548c-5p, hsa-miR-4784, hsa-miR-4279, hsa-miR-4668-5p, hsa-miR-1281, hsa-miR-593-5p, hsa-miR-875-3p, hsa-miR-6747-3p, hsa-miR-516b-5p
